Organism: Mus musculus
Source: Alliance of Genome Resources curated wild-type expression
Aspect: anatomical structure

Genes expressed here (3):
- Ascl1 (achaete-scute family bHLH transcription factor 1): (TS19, RNA in situ) PMID:20058311
- Otx2 (orthodenticle homeobox 2): (TS18, immunohistochemistry) PMID:9753681
- Tfap2c (transcription factor AP-2, gamma): (TS19, RNA in situ) PMID:8808408

Further genes annotated to more specific terms (1):
- Htr2c (5-hydroxytryptamine (serotonin) receptor 2C)

Structure: myelencephalon alar plate
Identifier: EMAPA:17084
Parent terms: is a hindbrain alar plate; part of myelencephalon lateral wall
Child terms with annotated genes: myelencephalon alar plate mantle layer (1)
